insulin-like growth factor I binding
Homo sapiens, Gene Ontology annotations

Binding to insulin-like growth factor I.

Identifier: GO:0031994
Synonyms: IGF-I binding
Parent terms: is a insulin-like growth factor binding
Aspect: molecular function
Evidence codes: IBA biological aspect of ancestor; IDA direct assay; IEA electronic annotation; IPI physical interaction; ISS sequence or structural similarity

Genes annotated directly (13):
- IGFBP5 (insulin like growth factor binding protein 5): enables, IPI with IGF1 PMID:10766744; IBA; IEA
- IGFBP6 (insulin like growth factor binding protein 6): enables, IBA; IEA
- IGF1R (insulin like growth factor 1 receptor): enables, IDA PMID:19578119; IPI with IGF1 PMID:8452530
- ITGAV (integrin subunit alpha V): contributes to, IDA PMID:19578119
- ITGB4 (integrin subunit beta 4): contributes to, IDA PMID:22351760
- ITGB3 (integrin subunit beta 3): contributes to, IDA PMID:19578119
- IGFBP4 (insulin like growth factor binding protein 4): enables, IBA
- INSR (insulin receptor): enables, IPI with IGF1 PMID:8452530
- ITGA6 (integrin subunit alpha 6): enables, IDA PMID:22351760
- IGFBP1 (insulin like growth factor binding protein 1): enables, IDA PMID:21550830; IBA
- IGFBP2 (insulin like growth factor binding protein 2): enables, IDA PMID:19081843; IBA; IEA
- IGFBP3 (insulin like growth factor binding protein 3): enables, IPI with IGF1 PMID:10766744; IBA; IEA
- LRP2 (LDL receptor related protein 2): enables, ISS (occurs in choroid plexus epithelial cell; has input IGF1)
